GO term: positive regulation of cell division
Species: Escherichia coli K-12
Database: Gene Ontology annotations
Description: Any process that activates or increases the frequency, rate or extent of cell division.
Identifier: GO:0051781
Synonyms: up regulation of cell division; up-regulation of cell division; upregulation of cell division
Parent terms: is a positive regulation of cellular process; is a regulation of cell division
Regulates: positively regulates cell division
Aspect: biological process
Evidence codes: IDA direct assay

Genes annotated directly (3):
- ftsE (cell division protein FtsE): involved in, IDA PMID:14729705
- ftsX (cell division protein FtsX): involved in, IDA PMID:14729705
- pbpC (peptidoglycan glycosyltransferase PbpC): acts upstream of or within, IDA PMID:1103132

Complexes and other annotated entities (1):
- FtsEX ABC cell division complex: involved in, IDA PMID:14729705
